Organism: Homo sapiens
Source: Harmonizome
curated annotations of genes with biological processes

## positive regulation of focal adhesion disassembly
Genes: ARF6, DUSP3, IQSEC1, MAP4K4, MAPRE2, PIK3R1

## regulation of blood vessel branching
Genes: MDK, SIRT6

## protein succinylation
Genes: DLD, DLST, KAT2A, OGDH

## regulation of histone H4 acetylation
Any process that modulates the rate, frequency, or extent of histone H4 acetylation, the modification of histone H4 by the addition of an acetyl group. (Gene Ontology, GO_0090239)
Genes: CTBP1, MUC1

## positive regulation of endosome organization
Genes: SYNJ1

## positive regulation of ferroptosis
Genes: TMEM164

## positive regulation of base-excision repair
Genes: FAM168A, RPS3

## negative regulation of guanylate cyclase activity
Any process that stops, prevents, or reduces the frequency, rate or extent of guanylate cyclase activity. (Gene Ontology, GO_0031283)
Genes: RD3

## negative regulation of metalloendopeptidase activity
Genes: PICALM, RECK, SORL1, TIMP3

## cellular stress response to acidic pH
Any process that results in a change in state or activity of a cell (in terms of movement, secretion, enzyme production, gene expression, etc.) as a result of a disturbance in the homeostasis of organismal or cellular pH (with pH < 7). pH is a measure of the acidity or basicity of an aqueous solution. (Gene Ontology, GO_1990451)
Genes: NOX1

## calcium ion import into cytosol
The directed movement of calcium ion into a cytosol. (Gene Ontology, GO_1902656)
Genes: MS4A1, TRPV4

## animal organ regeneration
The regrowth of a lost or destroyed organ. (Gene Ontology, GO_0031100)
Genes: AURKA, CEBPB, IL6

## global gene silencing by mRNA cleavage
Genes: DHX9, DICER1, HEXIM1, TARBP2

## regulation of transcription involved in G2/M transition of mitotic cell cycle
Any process that regulates transcription such that the target genes are transcribed as part of the G2/M transition of the mitotic cell cycle. (Gene Ontology, GO_0000117)
Genes: BACH1, ESRRB

## negative regulation of endothelial cell chemotaxis
Any process that stops, prevents or reduces the frequency, rate or extent of endothelial cell chemotaxis. (Gene Ontology, GO_2001027)
Genes: CXCL13, NOTCH1, NRG1, THBS1

## positive regulation of actin filament binding
Genes: ABL1

## negative regulation of glucosylceramide biosynthetic process
Any process that stops, prevents, or reduces the frequency, rate or extent of the chemical reactions and pathways resulting in the formation of glucosylceramide. (Gene Ontology, GO_0046318)
Genes: PRKAA1

## histone H2A K63-linked ubiquitination
A histone ubiquitination process in which a polymer of ubiquitin, formed by linkages between lysine residues at position 63 of the ubiquitin monomers, is added to a lysine residue in histone H2A or the variant H2AX. (Gene Ontology, GO_0070535)
Genes: RNF8

## methylglyoxal catabolic process to lactate
Genes: GATD1, PARK7

## negative regulation of ubiquitin-specific protease activity
Any process that stops, prevents, or reduces the frequency, rate or extent of ubiquitin-specific protease (deubiquitinase) activity. (Gene Ontology, GO_2000157)
Genes: PARK7, UBXN1

## positive regulation of piRNA transcription
Genes: MYBL1

## regulation of lipophagy
Genes: ADRB2, HTT, SPTLC1, SPTLC2

## magnesium ion transmembrane transport
Genes: MRS2, SLC41A1, SLC41A3

## mitochondrion migration along actin filament
Genes: MYO19

## regulation of dipeptide transmembrane transport
Any process that modulates the frequency, rate or extent of dipeptide transmembrane transport. (Gene Ontology, GO_2001148)
Genes: CA2, SLC26A6

## protein kinase D signaling
A series of reactions, mediated by the intracellular serine/threonine kinase protein kinase D, which occurs as a result of a single trigger reaction or compound. (Gene Ontology, GO_0089700)
Genes: PRKD1, PRKD2, PRKD3

## protein localization to CENP-A containing chromatin
Genes: CENPA, H2AC8, H2BC11, H4C9

## negative regulation of lncRNA transcription
Genes: WDR82, ZC3H4

## regulation of gamma-delta T cell activation
Any process that modulates the frequency, rate or extent of gamma-delta T cell activation. (Gene Ontology, GO_0046643)
Genes: NOD2, TCF7

## negative regulation of fatty acid beta-oxidation
Any process that stops, prevents, or reduces the frequency, rate or extent of fatty acid beta-oxidation. (Gene Ontology, GO_0031999)
Genes: AKT1, ETFBKMT, MFSD2A, PLIN5


Collection: GO Biological Process Annotations 2023
